Organism: Homo sapiens
Source: Rat Genome Database disease ontology annotations
Evidence codes: EXP inferred from experiment; IAGP association of genotype and phenotype; IMP mutant phenotype; ISO sequence orthology

Genes annotated directly (5):
- PSMB9 (proteasome 20S subunit beta 9): IAGP PMID:15603870
- RUNX2 (RUNX family transcription factor 2): EXP from CTD PMID:20008919
- IL17A (interleukin 17A): ISO PMID:21905004
- HLA-B (major histocompatibility complex, class I, B): susceptibility, IAGP PMID:12889998
- B2M (beta-2-microglobulin): IMP PMID:16575857

Shown not to apply (1):
- PSMB9 : no association, IAGP PMID:9496154

Further genes annotated to more specific terms (7):
- CXCL8 (C-X-C motif chemokine ligand 8)
- DUSP1 (dual specificity phosphatase 1)
- IL6 (interleukin 6)
- LRP5 (LDL receptor related protein 5)
- MIR337 (microRNA 337)
- SKP2 (S-phase kinase associated protein 2)
- TNF (tumor necrosis factor)

Disease: Spondylarthritis
Inflammation of the joints of the SPINE, the intervertebral articulations.
Identifier: DOID:9000380
Synonyms: Spinal Arthritides; Spinal Arthritis; Spondylarthritides
Parent terms: is a spondylitis; is a arthritis
Child terms with annotated genes: Spine Osteoarthritis (7)
